AMPA glutamate receptor complex
Homo sapiens, Harmonizome dataset GO Cellular Component Annotations 2023

An assembly of four or five subunits which form a structure with an extracellular N-terminus and a large loop that together form the ligand binding domain. The C-terminus is intracellular. The ionotropic glutamate receptor complex itself acts as a ligand gated ion channel; on binding glutamate, charged ions pass through a channel in the center of the receptor complex. The AMPA receptors mediate fast synaptic transmission in the CNS and are composed of subunits GluR1-4, products from separate genes. These subunits have an extracellular N-terminus and an intracellular C-terminus. (Gene Ontology, GO_0032281)

Link: http://amigo.geneontology.org/amigo/term/GO:0032281
Set type: cellular component
Association: gene-cellular component associations from curated gene annotations
Measurement: association by literature curation

Genes (20):
- CACNG2 (calcium voltage-gated channel auxiliary subunit gamma 2)
- CACNG3 (calcium voltage-gated channel auxiliary subunit gamma 3)
- CACNG4 (calcium voltage-gated channel auxiliary subunit gamma 4)
- CACNG5 (calcium voltage-gated channel auxiliary subunit gamma 5)
- CACNG7 (calcium voltage-gated channel auxiliary subunit gamma 7)
- CACNG8 (calcium voltage-gated channel auxiliary subunit gamma 8)
- CNIH3 (cornichon family AMPA receptor auxiliary protein 3)
- CNIH4 (cornichon family member 4)
- DLG4 (discs large MAGUK scaffold protein 4)
- GRIA1 (glutamate ionotropic receptor AMPA type subunit 1)
- GRIA2 (glutamate ionotropic receptor AMPA type subunit 2)
- GRIA3 (glutamate ionotropic receptor AMPA type subunit 3)
- GRIA4 (glutamate ionotropic receptor AMPA type subunit 4)
- OLFM2 (olfactomedin 2)
- SHISA6 (shisa family member 6)
- SHISA7 (shisa family member 7)
- SHISA8 (shisa family member 8)
- SHISA9 (shisa family member 9)
- VWC2 (von Willebrand factor C domain containing 2)
- VWC2L (von Willebrand factor C domain containing 2 like)
